Organism: Drosophila melanogaster
Source: FlyBase phenotype annotations (phenotypic class, or the anatomical structure affected)

Genes whose perturbation gives this phenotype (7):
- Adf1 (Adh transcription factor 1): Adf1<01349> PMID:16547170
- Nrg (Neuroglian): Nrg<l7> PMID:16920632; Nrg<l4>; Nrg<l7>; 2 more
- sens (senseless): sens<E58> PMID:16547170
- sna (snail): sna<18> PMID:16547170
- Tm1 (Tropomyosin 1): Tm1<02299> PMID:12867499; Tm1<S130510> PMID:12867499; Tm1<el4> PMID:12867499
- ttk (tramtrack): ttk<03A> PMID:16547170
- wor (worniu): wor<1> PMID:16547170

Phenotype: dorsal multidendritic neuron ddaE
